regulation of astrocyte chemotaxis (GO:2000458)
Mus musculus, miEAA, GO Annotations indirect mature

microRNAs (2):
- mmu-miR-1192
- mmu-miR-495-3p
